Organism: Mus musculus
Source: Enrichr library Allen Brain Atlas
Set type: genes expressed above or below the brain average in a brain structure
Resource: http://www.brain-map.org/

Up-regulated or higher (301):
Adam19, Adamts1, Adat2, Adcy7, Adra2b, Agmat, Agps, Akna, Alkbh4, Ankrd49, APOBEC3B, Arhgap22, Asb9, Ascl2, Aste1, Atg7, Atp8b1, B3gnt7, Bcl2, Bcl7b, Best2, Bfar, Btbd1, Btn1a1, C10ORF10,
C1ql4, Calcb, Caskin2, Casp14, Cav1, Ccdc77, Ccl28, Ccr6, Ccrl2, Ccs, Cd151, Cd55, Cdc25c, Cdcp2, Cdx4, Cep290, Cisd2, Clec4a2, Cln3, Clpb, Cmtm3, Col14a1, Col4a2, Col9a1, Creb3l3,
CST9L, Cyp2u1, Dbp, Ddit4l, Dhrs11, Diaph3, Dis3, Dmrt3, Dnai7, Gpt, Dpagt1, Dpys, Eaf2, Eefsec, Efna4, Entpd3, Erich1, Evi2a, Exosc3, Fam89b, Fance, Fbxw10, Fchsd2, Fermt3, Fes, Fkbp11,
Fzd9, G6pc2, Gbx2, Gjb5, Glb1l, Gli3, Glra4, Golim4, Golt1a, Gpc2, Gphn, Gpn3, Gpr84, Gpx6, Grin3b, Gsdmd, Gsdme, Gstm3, Gstm4, Gtf3c5, H1f3, Hddc2, Hhat, HLA-A, Hmox1,
Hscb, Hsd17b2, Hsd3b2, Hspb1, Hspb2, Hspb8, Hunk, Icam1, Icam4, Igf2bp3, Il18rap, Il1rl1, Il36a, Insc, Ints2, Irak3, Itga1, Itga3, Itpr3, Kcne4, Kcnj14, Kcnq4, Kctd10, Kctd15, Khk,
Klhl15, Krt13, Krt25, Lama3, Lap3, Laptm5, Layn, Lck, Letmd1, Lgals1, Lmo1, LOC100130301, Lrat, Lrrc14, Lrrc26, Lsm3, Matn1, Mbd3l1, Mcub, Mecom, Med20, Med31, Meltf, Metap1, Mettl14,
Mfsd6l, Mlana, Mmp11, Mrpl12, Mrps35, Mtap, Mto1, Mvk, Myo1a, N4bp2, Nck1, Nectin4, Neil2, Nme6, Nrap, Nrg4, Nsun3, Nt5dc2, Nudt7, Nup210l, Nup42, Nutf2, Nxnl2, Oas1b, Ocm,
Oma1, Or11h6, OR4C45, Orc5, Otos, P2rx5, P2rx6, P2ry2, Pacrg, Pafah2, Pappa, Pcdhgb5, Pdgfd, Peli3, Pfn3, Pglyrp2, Pgr, Pigh, Plau, Plce1, Popdc3, Ppl, Prap1, Prss37, Prune2,
Psapl1, Pstpip1, Ptcd2, Pwwp3b, Rarres1, Rcbtb2, Reep4, Relb, Rfk, Rftn2, Rhbdf2, Rtp1, Rwdd2b, Rwdd4a, Ryk, S100b, Sack1e, Samd11, Samd3, Sarm1, Sbno2, Sec31a, Sgca, Shh, Shroom1,
SI, Siae, Siah3, Sigmar1, Slamf7, Slc10a4, Slc18a1, Slc18a3, SLC22A24, Slc45a3, Slc9a8, Smpx, Smurf1, Snx20, Snx8, Sowahd, Spaca7, Spata16, Spdya, Spr, Spsb2, Sptlc3, Stab1, Stambpl1, Stk32a,
Surf6, Syk, Sync, Syt15, Tap1, Tasp1, Tfb1m, Timm50, Tlcd2, Tlr7, Tlx1, Tmed1, Tmem125, Tmem150b, Tmem160, Tmem207, Tmem219, Tmigd1, Tnni1, Lcp1, TPD52L3, Traip, Trdn, Trex2, Trim42,
Trim68, Tsks, Ttk, Ttn, Tyw1, Ubr1, Ucp1, Ufd1, Unc119, Ung, Usp25, Utp6, Vac14, Vars1, Vav1, Vsig10l, Vwa1, Wnt8b, Xkr9, Zcwpw2, Zfand5, Zfp296, Zfp511, Zfp661, Zfp90

Down-regulated or lower (300):
Arl6ip5, Gtf2f1, Gpr3, Slc2a13, Tmem179b, Adarb2, Gpr20, Tfap2c, Zfp36l1, Nedd8, Slc6a19, Dapk1, Taf6, Frmpd2, Clpx, Themis, Kprp, Eapp, Catsperg2, C16ORF91, Srsf2, Rd3, Tmem67, Shmt2, Dnm1,
Ctdsp2, Or4n5, Pnliprp2, Rb1, Cnot10, Birc6, Kcng3, Mtrf1l, Lcn6, Hdac4, Slc22a16, Tmem52, Bbx, Rxrg, Sergef, Slc25a38, Neurl2, Vhl, Lamb1, Gnai2, C16ORF96, Alox15, Fxr1, Efnb1, Tmem201,
Osgep, Rab33a, Igsf8, Pcdha11, Prrc2a, Rpgr, Uba2, Ankrd34a, Kctd14, Rab3c, Foxj2, Tdp1, Celf4, Ocln, Pprc1, Fmnl3, Dscam, Baiap2, Zfp207, Fancl, Gda, Spred2, Ces4a, Alpk3, Usp29,
Cby1, Hpcal4, F8, Ntm, Dus4l, C12ORF55, Lingo2, Eif5a, Ica1l, Pdcd4, Hyou1, Psme3ip1, Gtpbp1, Tfap2d, Sgsm2, Bhlhe23, Prpf38b, Zwint, Syngr3, Daxx, Styxl2, Ahctf1, Ctsh, Ctnna2, Srsf3,
Lamp3, Arfgap2, Lca5, Drap1, Kmt5b, Nr2c2, Cth, Mpp3, Otoa, Ncapg, Ydjc, Rhbdl1, Slc1a6, Tnfaip3, Gsx1, Tmprss4, Otof, Casp2, Pisd, Rdh10, Hyal4, Khsrp, Nhlrc2, Anks1b, Gap43,
Stx5a, Aplp2, Wfdc1, Api5, Esr2, Gria1, Rgs8, Vit, Garin1b, Aqp3, Gpr55, C6ORF15, Ganab, Cdk5rap3, Ssna1, Pcdhga7, Srsf9, Nlgn3, Itch, Prss57, Zfp428, Zbtb8b, Tmem212, Cdk14, Retreg2,
Hoxa7, St6galnac5, Cntnap3, Fam124a, Rai14, Ube2z, UTP14C, Opn3, Sh2b1, Armc10, Unc80, Kynu, Fuca1, Serpina7, Zfp523, Ssr4, Chchd3, Nos3, Syt1, Etv5, Ccdc138, Safb, Prkg1, Rnpep, Bub3,
Ddx5, Bex4, Ip6k1, Ywhae, Crx, Slc26a7, C8ORF76, Sncb, Ppie, Tssc4, Ralgapb, Adsl, Bex1, Pcmtd2, Sh3kbp1, Ergic1, Ngrn, Rnf215, Tpm3, Zfp865, Casd1, Setx, Mdga1, Ajap1, Mdm4,
Stk38, Smagp, Cpxm2, Myod1, Gdpd2, Utp15, Agap2, Zfp664, Dcdc5, Sema3g, Ncoa3, Myo15a, Ddx31, Cxadr, Cdon, Dpy19l3, Mpped2, Spg21, Ccdc90b, Slc35f4, Zmym3, Ppp1r1a, Snx33, LOC100129924, Pgrmc1,
Ggnbp2, Tollip, Col25a1, Nktr, Sap130, Lrrc8d, Pnma2, Ttyh3, Ctsg, Ptpn5, Rarg, Xrra1, Timp2, Atp6v0a2, Casp7, Acox1, Klf6, LOC102288414, Kctd12, Ptprn2, Hipk4, Mtch1, Clk4, Barhl2, Slco2a1,
Grik1, Smarcc2, Trip6, Cpsf7, Sh2d7, Trpc3, C5ORF34, Dctn4, Cdc16, Sstr1, Tspoap1, Lin7c, Zmym4, Trpc7, Nrarp, Tob1, Tet2, Vps33a, Srsf11, Arl11, Senp2, Vrk1, Ppp1r11, Ak4, Zranb1,
Mrpl14, Ankrd46, Sar1a, C11ORF91, Gabbr1, Rflnb, Mdh1, Fxyd5, Or51i2, Mc3r, Chml, Slc5a12, C1ORF95, Zmynd8, Gk, Clp1, Ctsf, Txndc12, Snap29, Lrrc15, Stag3, Npas2, Mea1, Rbm15, Dcc

Gene set: lateral superior olive
